Organism: Arabidopsis thaliana
Source: Gene Ontology annotations
Aspect: cellular component
Evidence codes: IDA direct assay

Genes annotated directly (1):
- NTMC2T2.1 (Calcium-dependent lipid-binding (CaLB domain) family protein): located in, IDA PMID:34504049

GO term: perinuclear theca
A condensed cytoplasmic structure that covers the nucleus of mammalian spermatozoa except for a narrow zone around the insertion of the tail. It shows two distinct regions, a subacrosomal layer and, continuing caudally beyond the acrosomic system, the postacrosomal sheath. The perinuclear theca has been considered a cytoskeletal scaffold responsible for maintaining the overall architecture of the mature sperm head; however, recent studies indicate that the bulk of its constituent proteins are not traditional cytoskeletal proteins but rather a variety of cytosolic proteins.
Identifier: GO:0033011
Parent terms: is a cytoskeleton; part of perinuclear region of cytoplasm
